PMC7439574-13148 2020 914 MOESM2 ESM.xlsx-log2 Fold Change -2-1280 Genes Are More Than Four-Fold Downregulated In PRDM8- - Compared To Control PRDM8
Homo sapiens, Enrichr library Rummagene transcription factors

Study: PMC7439574
Set type: gene sets mined from supplementary tables of open-access papers
Resource: https://rummagene.com/

Genes (981):
SLC7A14, STRIP2, ADAMTS8, KALRN, PNCK, GDPGP1, ATAT1, HCN1, RPS6KL1, LRRC26, NELL1, SCGN, DNAH7, FAM81A, CACNG2, CALB1, ESM1, ZNF728, PCSK2, CHGA, LZTS1, SAMSN1, RBM24, CBLN2, NRN1,
GPR137C, CADPS, SYT5, XPR1, GREM1, GNAZ, AP3B2, GRIP2, ANKRD1, H4C11, SORBS2, COL22A1, VAX2, F12, ATP1A3, HES5, MCHR1, GABBR1, PPM1E, MAP2, SRRM3, WSCD1, FYB2, CDKN2A, SLC16A3,
SPRED3, NCAM1, SNTG1, KISS1R, RSPH14, UBD, KIF5C, DUSP6, CCDC177, EME2, PCDHGB6, LIN28A, ST6GALNAC5, JAML, LIPG, LMO2, XKR4, SEZ6, RPP21, CHGB, NFATC2, UNCX, GRIK5, ABHD12B, DISP2,
SNAP25, PRIMA1, SLC8A3, SLC17A7, ZNF718, OR7A17, CDHR3, ABCC4, GPC2, SHC3, MAPK12, UNC13A, NR4A2, S100B, CCDC175, GLRA2, LRRC36, ADAM12, PYGM, LPAR4, HES6, TLX2, DCHS2, CPLX2, JPH1,
STMN4, FGF17, CDH4, CALB2, H4C16, SEMA3G, H4C12, FBLL1, SPRY4, DIRAS1, SYP, PTPRR, CLVS2, TOX2, ITGB3, TM4SF1, CDKN2D, OPCML, PRKAR2B, PCDHB10, SCRT2, FRMD5, KCNT1, ACTL6B, SOX3,
PDZD4, EFCAB10, SCN3A, LRFN2, TTLL7, POPDC3, LRRTM4, TMEM229A, CPA4, LRRC8C, EFR3B, NCALD, PPARGC1A, RGS7, TMEM121B, PAQR9, MAB21L2, BICDL1, RAB3C, CHRFAM7A, POU4F1, ZNF716, HYDIN, CYGB, ZBTB16,
KIRREL3, MAP3K10, ST6GAL1, TRHDE, HCN3, HMX1, CKMT1B, GCH1, APOM, UGT2B4, DMRTA1, MYH3, PLEKHB1, LIMS2, SORCS3, JAKMIP2, GAD2, GNAO1, PCDHA6, HTR2A, VAX1, PCDHB15, CD79B, OPRK1, ONECUT1,
SYT16, HPX, RSPO4, SEZ6L, NEFM, IL1RAP, PCLO, PMP2, PPFIA2, PIANP, MTTP, CNTNAP2, SALL3, NPTX1, TRIM46, H4C2, AK8, DMRT3, BMPER, COL8A1, SPHKAP, NRSN1, ST8SIA5, TMEM71, SERHL2,
FSD1L, CCDC110, DISP3, ZNF221, TIGD3, GRIK3, PKIA, CLSTN2, SULT4A1, GPR83, ILDR2, SCAMP5, UCHL1, TNIK, ZDHHC23, SHANK3, H4C8, COL20A1, TTC9B, VAT1L, REM1, SYT13, RTN1, STOX1, MEGF10,
S100A3, TMEM151A, LIN28B, SALL4, PRPH, TMEM198, ARHGEF6, PHF24, BDNF, PDE1C, TUBB2A, SOX1, ALX1, INO80E, RIMS1, NDRG4, TLL1, RPE65, SCN9A, SIX3, CDH13, FOXD3, PTPRN, ERFE, TMEM132B,
RSPO3, JPH4, LHX9, TNFAIP6, NTM, ERICH5, CPNE7, SCN7A, FBXL16, ARVCF, ZNF595, RAB36, CELF5, ITGA7, SPATC1L, SHISA7, ANKRD45, CELSR3, PIWIL2, COCH, NT5C2, SCG5, GLB1L2, SCML4, MAPRE3,
FAM131B, POU4F2, GBX2, TMEM92, CDKL2, GDAP1L1, CNR1, EOLA1, SLC8A2, POU3F2, DDX25, SYBU, GALNT9, LST1, RASL10B, UGT2B15, KCNJ4, ST18, TMEM132D, H4C4, ELAVL4, DOK3, TCP10L, GABRA3, GAL3ST3,
SRRM4, SLC6A6, CRLF1, LHFPL3, TAGLN3, CDH6, SLC43A2, CFAP77, CDH2, CPEB3, LMCD1, TBR1, TMEM232, IFITM1, PITPNC1, HMGA2, MSI1, UNC79, CRTAC1, TNIP3, COL9A1, CPT1C, TMEM169, TRPM8, FAHD2B,
ADCY1, UBE2QL1, HPCAL4, PPP1R1A, RUNDC3B, RGS7BP, ZSWIM5, NACAD, AP1S2, SLITRK3, ANO3, FCHSD1, TUBB2B, FGF18, GPR156, TFPI2, H4C6, SEZ6L2, COL5A3, SRCIN1, DGKK, OCA2, H4C14, KCNIP2, MICA,
CHL1, TMEM233, HS3ST3A1, NYAP1, CACNA1E, STX1B, INPP5D, CCM2L, DPYD, HTR1F, KIF21B, INA, CACNA1I, SPOCK2, FAM181B, SPARCL1, TRIM58, TMEM35A, FKBP1B, ULBP3, SHOX2, SLC4A8, SALL2, PLPPR1, FAIM2,
ONECUT2, MAGEL2, PCSK1N, SLC35G2, PABPN1L, QRFPR, PNMA8C, ID4, HRC, SYT3, CFAP221, DRGX, H4C9, SEMA5B, SV2C, PRND, CLEC2L, LOXL3, KCNA2, LIX1, SMIM18, DPYSL3, FBXO41, DCDC2, FCRLB,
ZNF474, PODXL2, REEP1, HAS3, PNPO, NRG2, ZNF804A, NALF1, GIPR, GABRB3, NRGN, MUC3A, SYN1, DCC, CRMP1, AGPAT1, SUSD2, ACHE, SLC15A3, ASTN1, TMEM74B, EBF2, SLC4A10, SCN1A, ATP6V0E2,
ABCG4, CCDC136, HSPG2, CSPG5, NRXN2, SNCG, PPP1R1C, GPRIN1, DOK6, DBNDD1, KIF17, EEF1A2, CFAP210, GALNT13, KCNAB2, LRFN4, PLA2G7, TIPARP, ZNF248, MAPK10, NIM1K, MPP4, CLGN, CSRNP3, ONECUT3,
RADX, ADD2, SV2A, GRM1, NOVA2, SYT11, GRM3, CRIP2, FAM78B, SLC17A6, STXBP5L, FXYD7, KCNIP1, PTPRN2, SPOCK3, EML6, H4C3, FAM181A, DIRAS2, SVOP, ATP2B3, ADAM23, POLR3G, UGT2B11, TRIM36,
RPH3A, MTX1, AJAP1, PAPPA2, PDZD7, COL19A1, ACSL6, RAB3B, NKAIN1, NECAB2, CDH9, CCDC112, VWA3A, ZNF117, GRIA1, DNER, FEZF1, ADGRL4, CCER2, CFAP90, BRINP2, MEF2C, DTNA, LRP8, ALDH3B1,
FSTL5, THSD7A, BICD1, RGS11, HOXA13, ADAMTS3, DLG4, BTNL9, LGI2, C2CD4C, TIE1, DACH1, GNAL, SMIM24, PLEKHD1, IQUB, ASIC2, DLL3, FSD1, DEXI, VGF, TLX3, BEX1, SORCS1, GABRA2,
HS3ST5, PITPNM1, CNTN5, DMTN, ARHGAP15, H4C13, SLC9C1, LRRTM1, KCNS1, H4C15, ITIH6, ASIC1, SOX2, ZNF284, DPF1, NEUROG2, GABBR2, MARCHF4, CADM3, EOLA2, NRG1, RIMKLA, CACNG7, ADAMTSL3, UBXN11,
ATP6V1G2, SNCB, NALF2, RAB39B, KCNS2, CRH, PRKCB, BEX2, TMEM163, KCNB2, SHANK1, SUSD1, STMN2, PLXNA4, IL33, MPZ, KCTD8, APC2, MEOX2, LYSMD2, ARTN, ELAVL3, AHRR, ZNF365, POM121C,
BCHE, USP44, UGT2B10, TVP23A, ASCL1, B3GAT1, DUSP8, LRRC4, NKAIN2, UNC80, B4GALNT1, MAP1B, GPR19, CACNA2D1, OLFM3, FAM167B, RCAN2, JAKMIP1, ELMO1, MYT1L, DOCK5, TNR, PGM2L1, DCX, SV2B,
NCAM2, INSYN1, CCDC169, GDF10, POM121B, BRSK1, HCN4, LPL, TESC, NXPH1, SERPINE1, HS3ST2, NYX, SPATA13, THY1, ARHGAP33, ZNF708, UGT2B17, NDST4, ASIC4, SERHL, RIPPLY3, TPBGL, RFX4, SOX8,
KLHDC8A, CHAC2, PAX6, HIVEP3, SYT4, RXRG, HLA-DMB, DNAI7, GFRA1, NRXN1, AZGP1, NFASC, PLCL1, CKMT1A, H4C5, ART3, CEND1, NSG2, INSM1, CADM4, ALDOC, RGS17, NKAIN3, ZNF726, ADORA1,
ATCAY, B3GALT9, DYSF, SCRT1, VSTM2L, FRMD7, COL2A1, BAAT, KCNH7, CPLX1, ATP6V0A1, MAP6, P2RX5, BRSK2, TMEM271, GFRA2, GREB1L, CHRNA4, ZNF732, CREG2, TMEM229B, FAM241B, RAP1GAP, KCNC1, APLP1,
PTPRH, PTPRB, PDLIM3, TENM2, CNNM1, ARL8A, HEY1, TBX2, MKX, ADCYAP1R1, SNAP91, POPDC1, WIPF3, HRH3, PHYHIPL, AK7, GALNT17, SLC24A4, TLX1, POU4F3, NUP210, AGPAT4, SCG3, MUC3B, CELF3,
ERC2, ANKRD7, GDAP1, CNTN2, FAM221A, SEMA4F, DRC1, DRD2, WFIKKN1, ATP8A2, CACNA1B, KNDC1, MARK1, OVGP1, TMEM255A, ANO5, SERPINA5, GNG3, KCNK10, CHD5, TXNRD2, MYO1G, ENHO, NCAN, RSPO1,
TSPAN15, ULBP2, MUSK, MATCAP1, SYT2, WDR17, CCDC184, AMER3, FAHD2A, RNF130, CFAP184, CA12, GRAMD1B, SALL1, SRGAP2, MAST1, NAP1L2, CACNG1, NEFL, ADCYAP1, SEC24C, IRF7, NQO1, CHCHD2, HSPA12A,
MYT1, NR5A2, KCTD16, POM121, CLDND2, SMPD3, TMEM145, GRM8, ADAM11, SLCO5A1, PTGES3L, DNM3, FRMD3, GPR17, ENPP2, OLFML2A, UTS2B, FAM162B, GFRA3, FEZF2, HMGCLL1, CLDN5, HLA-DMA, EVI2B, NR6A1,
COL11A2, NECAB1, CHST1, SEPTIN3, SLIT1, NTNG2, TMEM86A, ZNF490, CAMK2B, ENTPD6, PCDH12, NID2, PCBP3, SLC8A1, POU3F4, KIF5A, CRYAB, PNMA3, PLPPR3, SHC4, DLX2, ULBP1, ADHFE1, SCN3B, ACAA1,
PCNX2, H2BC5, RGS4, ISL1, EN2, IGFLR1, WNT3A, NHLH1, HECW1, COX20, SGIP1, GSC, RET, MAPK8IP2, CADM2, ADARB2, RNF182, TTBK1, DGKI, L1CAM, ASPNAT, TMEM59L, UGT2B7, TAS2R13, SEMA3C,
CHRNA7, PPM1J, SEC14L2, ELAVL2, DMRTA2, HS6ST3, ISLR2, ARHGAP22, CTNNA2, VWCE, SEMA4G, ISL2, TMEM132E, THSD7B, OLFM1, SOX5, KCNJ3, P2RX3, PRRT2, DPP6, CHRNB2, FOXN4, CYP4X1, MAPT, AIM2,
PARM1, RSPO2, RBFOX1, TSPAN7, RNF125, CDK5R2, TMEM178B, CCNA1, TNNI3, CA10, TMPRSS5, MAP7D2, ITGA1, PSD, ANK2, ITGA4, DPYSL5, PCDHB9, CHRM2, SLC45A1, FGF19, ZDHHC22, ATP8A1, TMOD2, ST8SIA3,
NPTXR, ATL1, GOLGA7B, FOXB1, NACC1, CHRNA3, FGF9, ANK1, NLGN3, LY6G5C, PCDHA8, KCNK9, CPNE4, UGT2B28, ST8SIA1, CHODL, GPR22, SSC5D, RASGRP2, GPSM3, OR7A10, PDE4B, SLCO1C1, CFAP54, DLX1,
KCNQ2, CDH22, GABRA1, EDIL3, SLC35F1, ODAD4, ASPHD1, TMEFF2, CDH19, TRIM67, ANO4, SARM1, LY6H, TMEM179, SCN2A, IFITM3, GPR61, FLT4, MTARC1, SOX10, GRIN3A, CNIH2, RDM1, TSPOAP1, CTXN1,
PPP1R17, BTBD17, FGF12, CHCHD2P9, CDK5R1, SLC35F4, CHST8, MAPK11, MICB, TAC1, LGI4, LHX2, ETV4, KIF21A, ABCC8, LMX1A, SLC12A1, CORO1A, ARMC12, DSCAM, DAB1, EPHA8, SLC6A15, RPRML, EPHB1,
TAFA1, CACNG8, KHDRBS3, LYPD1, AGAP2, CAMKV, MMRN2, B3GAT2, ADGRB3, RTN4RL1, RUNDC3A, SYT1, KIF3C, B3GALT2, RHOH, BAALC, RASGEF1C, H4C1, PRDM16, CARMIL3, RGS8, EBF1, PRSS27, ATG9B, TRH,
XKR7, CUX2, LMOD3, IRS4, ZNF90, OTX2
